# regulation of follicle-stimulating hormone secretion

Organism: Bos taurus
Source: Gene Ontology annotations
Aspect: biological process
Evidence codes: IEA electronic annotation; ISS sequence or structural similarity

Any process that modulates the frequency, rate or extent of the regulated release of follicle-stimulating hormone.

Genes annotated directly (2):
- INHA (inhibin subunit alpha): involved in, IEA
- INHBA (inhibin subunit beta A): involved in, ISS; IEA

Further genes annotated to more specific terms (1):
INHBB

Identifier: GO:0046880
Synonyms: regulation of follicle stimulating hormone secretion; regulation of FSH secretion
Parent terms: is a regulation of gonadotropin secretion
Regulates: regulates follicle-stimulating hormone secretion
Child terms with annotated genes: positive regulation of follicle-stimulating hormone secretion (1); negative regulation of follicle-stimulating hormone secretion (1)
